GO term: vascular endothelial growth factor receptor 2 binding
Species: Bos taurus
Database: Gene Ontology annotations
Description: Binding to a vascular endothelial growth factor receptor 2.
Identifier: GO:0043184
Synonyms: Flk-1 binding; kinase domain region binding; VEGF receptor 2 binding; VEGFR 2 binding
Parent terms: is a vascular endothelial growth factor receptor binding
Aspect: molecular function
Evidence codes: IBA biological aspect of ancestor; IEA electronic annotation

Genes annotated directly (5):
- GREM1 (gremlin 1, DAN family BMP antagonist): enables, IEA
- PDCL3 (phosducin like 3): enables, IEA; IBA
- CDH5 (cadherin 5): enables, IEA
- CCDC88A (coiled-coil domain containing 88A): enables, IEA
- CADM4 (cell adhesion molecule 4): enables, IBA; IEA
